Organism: Drosophila melanogaster
Source: TFLink, small-scale evidence

Targets (2):
- Ddc (Dopa decarboxylase): electrophoretic mobility shift assay [REDfly]; PMID 20965965, 19168633
- msn (misshapen): electrophoretic mobility shift assay [REDfly]; PMID 20965965, 19641625

Transcription factor: kay (kayak)
